Organism: Homo sapiens
Source: DisGeNET, all sources
Class: Finding

Score 0.1 to 0.3 (11):
- CAV1 (caveolin 1)
- FOS (Fos proto-oncogene, AP-1 transcription factor subunit)
- LIPE (lipase E, hormone sensitive type)
- LMNA (lamin A/C)
- PLIN1 (perilipin 1)
- PPARG (peroxisome proliferator activated receptor gamma)
- ZMPSTE24 (zinc metallopeptidase STE24)
- AGPAT2 (1-acylglycerol-3-phosphate O-acyltransferase 2)
- BSCL2 (BSCL2 lipid droplet biogenesis associated, seipin)
- CIDEC (cell death inducing DFFA like effector c)
- CAVIN1 (caveolae associated protein 1)

Disease: Loss of subcutaneous adipose tissue in limbs
UMLS: C1837764
